Organism: Homo sapiens
Source: ChEA3 tissue library, osteoblast
Content: genes co-expressed with the factor in samples of this tissue

Co-expressed genes (300):
ACSL1, FAM20A, ZHX3, PIK3R1, SVEP1, FMO4, AKR1C2, CACNB2, STAT3, IL1R1, MPZL1, BCL6, KLF15, SPIDR, RP11-211G3.2, AKR1C3, SLC9A9, TCF4, HR, CAT, ROR2, ELF1, CYP2T1P, KIZ, TMT1A,
FOXO1, KIAA1614, CD302, B3GNT9, PDGFRA, TBC1D16, H6PD, SNX18, ZNF516, STAT5A, AC010980.2, MAN1A1, SCN1A, RIN2, PTGFR, WASF3, ANGPTL2, EFEMP1, SLC44A1, CILP, NFIA, SESN1, FZD1, DCUN1D3, GUSBP4,
ATP8B4, SPATA6, HOXA11, STIM1, EEPD1, MITF, TMEM64, HOXA13, GRAMD4, AVIL, HOXA10, MMP7, RP11-368J22.2, ZCCHC24, ANGPT1, TGFBR3, TSPAN32, MEGF8, ZBTB16, IL6ST, TOB2, CTDSPL, LAMA2, RSPO1, TNFRSF1A,
POM121L3P, URB1, CFD, SLC35E2B, PER1, AKAP13, FMO2, PHKG1, CDIPT, CEBPD, PNMA8B, GAA, ARHGAP6, TGFBR2, LBH, SLC2A10, RGCC, ITPKC, PRICKLE2, PPARG, SBNO2, ABCA6, MKRN1, C4B, RHOBTB3,
GCLC, MAOA, ANTXR2, ERMAP, C1RL, C6orf120, HAND2, NCK1, GPX3, PTX3, SLC26A6, MYCBP2, WEE1, IL10RB, ASAP3, EVA1C, GLI3, FBLN1, PHF21A, CCDC102A, CHI3L1, GRIA1, AFF1, FBXL14, GNAI1,
SRPX, TXLNA, KLHL36, PDGFD, CHD2, TMEM184C, OBSL1, SNX29, YPEL4, HOXD11, TNRC18, EVC2, MTHFR, NUDT4, RGL1, IKZF2, RUNX1T1, TIMP4, EDNRB, MME, MAPK14, DPT, ACE, POM121L9P, IFT140,
ACSS1, DHRS3, NINL, MAP2K5, TMEM248, JDP2, LAMA4, MCTP2, SERPINF1, DENND2B, MAVS, CFH, MARCHF8, CSF1, ELANE, FBLN5, KIF26B, LOC100421166, BNC2, EDA2R, CSRNP3, PROX2, AC066615.1, ZNF608, NBEA,
RP11-235E17.2, SSH2, SMPDL3A, EEF1A1P32, WDR19, AASDH, RPS6KA2, UBE3B, MBTPS1, DPYD, CBX6, TMEM129, SNX27, CTD-3107M8.2, MAML3, TMTC1, BAGE2, PAPLN, ZBTB7A, FNDC3A, FAS, FBXO21, MANBA, KIAA0513, IRF2BP2,
GGTLC4P, SGCE, CTDSP2, KCNK1, GDPD5, ZNF517, TUT4, CHD6, C1R, SOX13, DNMT3A, CH17-472G23.4, LRP1, MTR, VPS39, TSC1, LRIG3, CCDC69, IGSF10, ACVRL1, CYP27A1, TBKBP1, CCNL1, JAK1, CPM,
ERMP1, ACVR1B, HACD4, NRP2, IL6R, PTK2B, ABCA5, PCDH18, MAP3K4, MORF4L1P5, KLHL29, SLC27A3, HERPUD2, UBE4B, TMEM80, MAP3K12, CYP7B1, SH3BP2, THRA, NPHP3-ACAD11, SCARA5, PIAS1, CLK4, STAG3, ARNT,
ARID1B, MTMR10, ZNF746, MAOB, SLC2A9, SLC2A3P2, ADM, TANC2, NISCH, HS3ST4, ADAM33, ADAM17, INSR, ZFP41, SLC7A5P2, HOXD10, BOC, NR2F1, BRINP1, FKBP5, CCND3P1, CASTOR2, NYNRIN, CLDN7, SLPI,
CEPT1, KCNE3, MXD4, KCTD18, RETREG2, PTPN13, PNRC1, PLA2G6, MRO, PTPRS, CCDC170, SZT2, CLASP1, LDB1, FAM20C, ZNF497, GAS1, PPP3CA, STEAP2, RP11-119H12.1, TXNIP, LPIN3, ECPAS, EPS15, POM121L1P

Transcription factor: FOXO3 (forkhead box O3)
